# UACC-62

Organism: Homo sapiens
Source: Harmonizome dataset GDSC Cell Line Gene Expression Profiles
Set type: cell line
Association: gene-cell line associations by differential expression of gene across cell lines
Measurement: gene expression by microarray

High expression (171):
AKAP6, PDE3B, COPG1, PMP2, MYO5A, SWAP70, FMOD, COL9A1, LAMA4, SNX1, CLCN5, INTS9, ASB4, FABP7, KIN, ITIH5, BECN1, PCCB, POLR2F, ZNF106, SGCD, IL1RAP, REV3L, ST8SIA1, DOCK10,
EIF2B2, GDF11, GNG12, MYL10, GAPDHS, RLBP1, C1QTNF3, ANKS1A, FMO4, DNAH9, FAHD2A, ASTN2, JAK2, PI15, KCTD20, MYEF2, MOSPD2, SLC1A4, SNX10, EXOC4, EIF5A, TDRD1, CUBN, ARHGAP6, P2RX7,
IFI16, RXRG, SNRPB2, SGK3, PTPN1, SLC19A3, MKRN1, BFSP1, PCDHGC3, PNPLA4, TRAF3IP2, GCAT, ARFGEF2, TESK2, FARP2, IL13RA2, CILK1, ROPN1B, TOR1AIP1, SLC5A4, SPATA6, SDCBP, OSTM1, GLRA3, FOXI1,
ABCA8, ZC3H7A, TDRD7, CYP27A1, PREP, GHR, FCGR2A, CHML, CXCL9, PLP1, OPN3, GJB1, SERPINA3, ANGPTL7, STAT2, SPARCL1, LIMD1, PIR, GPM6B, ICAM1, PRR4, SAMD4A, S100B, SNAP23, TOM1L2,
COPB2, KLHL20, PIGH, ST13, HTR2C, PCDHGA3, PLSCR4, TMED10, EXTL1, SLC39A9, GREB1, TRIM9, GAS7, AK2, MMACHC, ST6GAL1, CPN1, PRAME, SLC23A2, ST3GAL6, RAB3GAP2, BCAP29, FASTKD4, ETV5, ALG6,
ZKSCAN1, MLANA, ELP3, TCN1, SOD3, SLC26A2, TRIP12, UGGT1, PGM1, MYH10, RNF7, GYPE, TPM3, PLXNB3, ELOVL2, PCDHB12, DSTYK, ATP6V1B2, PAX3, BPNT2, IGF2R, BAALC, MRPL3, ATIC, TTLL4,
QDPR, TSPO2, FOLH1, MAGEA4, CREB5, CNBP, DCTN4, GIT2, BEST1, B9D1, ZMAT3, FNTB, PGM5, LY96, SLC26A4, ARMCX5, NMD3, COG5, ALG13, GATA4, CHM

Low expression (311):
WDR6 SLC66A2 CDC25C DNAJC9 CDC20 PDK2 GTSE1 GIMAP6 ELF4 PRR11 MAD2L1 BRCA2 KIF15 POLD3 E2F8 MAK EFNB2 RASSF7 IL7 KIF23 GINS2 ZNF35 FANCG STIL DACH1
SDC1 DCK CD40 USP1 DAXX PRDX2 LIME1 PLK4 UTS2 SCARF1 IL21 SLC14A1 SAC3D1 BDH1 DTL RAD51AP1 ATP8B1 RHOH C2CD2L MAP3K20 NCAPG P4HTM CCNA2 TXNL4B NEIL3
DENND3 SMG7-AS1 MYF5 CKAP2 PCNT KAT8 FOXM1 HAND1 ECT2 RMI1 PRPF4 RASSF1 EXPH5 MCM7 ELF2 KIF2C TBC1D10B H3C11 KLK7 H2AC8 CENPU OMD KLHL25 MOBP SSTR4
FLT3LG MFNG PLA2G2A EZR STATH H3C2 ERN2 RRM1 PSMC3IP BUB1 ZNF248 FANCA PRR14 DOLPP1 TDRKH SI CD34 HMMR H2AX SMC4 CENPM ANO1 BCL10 CKS2 MRPL49
BUB1B PRC1 FADS2 NUDT15 TROAP HMGB2 DSPP ARHGEF4 OR12D3 MACROH2A1 CFHR2 BIRC5 KIF24 RAD51 NSD2 DSCAM PKMYT1 NFATC2IP LMNB1 ADAM29 KRAS SHANK2 XRCC2 CDCA3 SFRP4
F3 ATP8A2 CADM3 RAB33B UPF3A BARD1 NRF1 FBXW10B ASF1B WEE1 CEP55 NUSAP1 WDR4 CEP152 KDM2A UBN1 TRIM8 IFT22 FBXW4P1 CCDC70 IRF1 PAPOLG AURKB ARHGAP45 FLT4
CDT1 ZWINT CD86 GJA4 RACGAP1 FEN1 TMEM106C MCM4 HMGN1 OIP5 CXXC1 CCDC93 ORC6 MYOC GRK4 KIF4A ABHD8 DES NELFB TRERF1 VCAM1 ORM1 RBM12B KIFC1 IGFBP4
NPR1 CKS1B TOP2A MDC1 NEK2 SAA3P MELK HELLS HSPB6 MYH2 CCNE2 MUC1 PDE6B RRM2 TSSK2 MCM10 ING4 SPSB3 PLA2G1B SLC12A8 PAOX PDPK1 ESPL1 TTK BMPER
SLC2A9 CDCA8 NPBWR2 ZC3H12A BUB3 SLC6A9 ATG10 NT5DC2 ZNF710 MKI67 MICU1 BLM UBE2C SERPINA10 PGS1 CCL7 STX1A RAB26 RAC3 NDRG3 HOXD11 HILPDA MCL1 AP3B2 KIF20A
EZH2 MCF2L2 TK1 CENPE ADAM5 CDC45 NUP85 LHCGR SYN2 SMG6 CHUK SUMO2 CALB1 HYAL3 JADE1 CALML4 WBP4 TOX PROC SLC12A5 RFC3 SEMG2 F2RL1 ZBTB33 SCAF4
MEGF6 INHBB SH3GL2 PPP1R14B ADCY8 DLGAP5 DDX41 HMGB1 F13A1 TAF5 PDZRN4 AQP4 MDK SMARCA5 EPO MICB ECE2 HSPA14 SV2B RASL12 CSNK1D TIMELESS KIF20B FAAH CEACAM7
PPP2R3B CXCL11 ATXN2L TACC3 PPFIA1 SLC9A2 ASPN CORIN NCAPH2 NOX3 ING2 NBEAL2 TESK1 SAFB2 KIF11 TRAIP ITIH2 CASR GRTP1 CAPN1 ERCC5 GSTT1 ZDHHC18 NOD2 RECQL4
KHK H4C3 RBBP8 PSMB10 LOXL1 CAMTA2 VENTX HAUS2 TRDN PLK1 ALDH3A1
